Gene set: GOBP_NEGATIVE_REGULATION_OF_NEURON_MIGRATION
Species: Mus musculus
Database: MSigDB 2026.2.Mm, GO biological process
Description: negative regulation of neuron migration
Exact source: GO:2001223

Members (12):
Adgrg1 Col3a1 Erbb4 Gnrh1 Gpr173 Gsk3b Nexmif Nrg1 Nrg3 Srgap2 Stat3 Tnn
